Disease: calcinosis
Species: Homo sapiens
Database: Rat Genome Database disease ontology annotations
Description: A calcium metabolism disease that is the result of the formation of calcium deposits in any soft tissue.
Identifier: DOID:182
Synonyms: calcinoses; Microcalcification; Microcalcifications; Microcalcinoses; Microcalcinosis; pathologically calcified structure
Parent terms: is a calcium metabolism disease
Child terms with annotated genes: CREST syndrome (2); basal ganglia calcification (30); normophosphatemic familial tumoral calcinosis (1); hyperphosphatemic familial tumoral calcinosis (3); hereditary arterial and articular multiple calcification syndrome (15); Greenberg dysplasia (1); pulmonary alveolar microlithiasis (1); nephrocalcinosis (41); diffuse idiopathic skeletal hyperostosis (1); Raine Syndrome (1); Cole Disease (1); Tropical Calcific Pancreatitis (1); Primrose Syndrome (2); Rajab Interstitial Lung Disease with Brain Calcifications (3); Pseudo-TORCH Syndrome (3); Hemorrhagic Destruction of the Brain, Subependymal Calcification, and Cataracts (1); Keutel Syndrome (1); Cerebroretinal Microangiopathy with Calcifications and Cysts (3); Labrune Syndrome (1); Calcification of Aortic Valve (16); Vascular Calcification (29); Neurodevelopmental Disorder with Seizures, Microcephaly, and Brain Abnormalities (1); Medial Coronary Sclerosis of Infancy (1)
Evidence codes: EXP inferred from experiment; IAGP association of genotype and phenotype; IDA direct assay; IEP expression pattern; ISO sequence orthology

Genes annotated directly (53):
- AHSG (alpha 2-HS glycoprotein): EXP from CTD PMID:16177000
- ALPL (alkaline phosphatase, biomineralization associated): EXP from CTD PMID:21193197
- BGLAP (bone gamma-carboxyglutamate protein): EXP from CTD PMID:21335463; IEP PMID:18422975; IEP PMID:20197689
- BMP2 (bone morphogenetic protein 2): EXP from CTD PMID:30963258
- BMP4 (bone morphogenetic protein 4): IEP PMID:18422975
- C6 (complement C6): EXP from CTD PMID:21335463
- CASP3 (caspase 3): EXP from CTD PMID:21335463
- CCL15 (C-C motif chemokine ligand 15): ISO from CTD PMID:21335463
- CCL2 (C-C motif chemokine ligand 2): EXP from CTD PMID:21193197
- COL18A1 (collagen type XVIII alpha 1 chain): EXP from CTD PMID:21335463
- COL1A1 (collagen type I alpha 1 chain): EXP from CTD PMID:21335463
- CTC1 (CST telomere replication complex component 1): EXP from CTD PMID:22267198
- CTNNB1 (catenin beta 1): IEP PMID:18422975
- DMD (dystrophin): EXP from CTD PMID:18340010
- EPO (erythropoietin): EXP from CTD PMID:12148126
- ERBB2 (erb-b2 receptor tyrosine kinase 2): IEP PMID:18256879
- FCGR1A (Fc gamma receptor Ia): EXP from CTD PMID:21335463
- FGF23 (fibroblast growth factor 23): EXP from CTD PMID:17710231
- GALNT3 (polypeptide N-acetylgalactosaminyltransferase 3): EXP from CTD PMID:17710231
- GPX1 (glutathione peroxidase 1): susceptibility, IAGP PMID:17825092
- IL18 (interleukin 18): EXP from CTD PMID:21335463
- IL1B (interleukin 1 beta): EXP from CTD PMID:21335463
- ITGB1 (integrin subunit beta 1): EXP from CTD PMID:18340010
- ITGB2 (integrin subunit beta 2): EXP from CTD PMID:21335463
- JAK2 (Janus kinase 2): EXP from CTD PMID:21335463
- KL (klotho): EXP from CTD PMID:17710231
- LCN2 (lipocalin 2): EXP from CTD PMID:21335463
- LSP1 (lymphocyte specific protein 1): EXP from CTD PMID:21335463
- LY86 (lymphocyte antigen 86): EXP from CTD PMID:21335463
- MGP (matrix Gla protein): IDA PMID:15045141
- MMP2 (matrix metallopeptidase 2): EXP from CTD PMID:15545515
- MMP9 (matrix metallopeptidase 9): EXP from CTD PMID:15545515
- NOTCH1 (notch receptor 1): EXP from CTD PMID:22110751
- NR1I2 (nuclear receptor subfamily 1 group I member 2): EXP from CTD PMID:30963258
- PDGFB (platelet derived growth factor subunit B): EXP from CTD PMID:25938945
- PDGFRB (platelet derived growth factor receptor beta): EXP from CTD PMID:25938945
- POMC (proopiomelanocortin): EXP from CTD PMID:6143199
- PTPN6 (protein tyrosine phosphatase non-receptor type 6): EXP from CTD PMID:21335463
- PYCARD (PYD and CARD domain containing): EXP from CTD PMID:21335463
- RIPK3 (receptor interacting serine/threonine kinase 3): EXP from CTD PMID:21335463
- SLC12A1 (solute carrier family 12 member 1): IAGP from ClinVar PMID:19096086
- SLC20A2 (solute carrier family 20 member 2): EXP from CTD PMID:25938945
- SLC22A6 (solute carrier family 22 member 6): EXP from CTD PMID:12803500
- SNAI2 (snail family transcriptional repressor 2): EXP from CTD PMID:29358327
- SPARC (secreted protein acidic and cysteine rich): IEP PMID:18422975
- SPN (sialophorin): EXP from CTD PMID:21335463
- SPP1 (secreted phosphoprotein 1): EXP from CTD PMID:21193197; IEP PMID:18422975; ISO PMID:18390899
- TGFB1 (transforming growth factor beta 1): EXP from CTD PMID:24142982
- TIMP1 (TIMP metallopeptidase inhibitor 1): EXP from CTD PMID:21335463
- TIMP2 (TIMP metallopeptidase inhibitor 2): EXP from CTD PMID:24142982
- TNF (tumor necrosis factor): EXP from CTD PMID:30963258
- TP53 (tumor protein p53): EXP from CTD PMID:29358327
- XPR1 (xenotropic and polytropic retrovirus receptor 1): EXP from CTD PMID:25938945

Further genes annotated to more specific terms (120):
- CACNA1A (calcium voltage-gated channel subunit alpha1 A)
- FBN1 (fibrillin 1)
- KCNJ1 (potassium inwardly rectifying channel subfamily J member 1)
- JAM2 (junctional adhesion molecule 2)
- FAM20A (FAM20A golgi associated secretory pathway pseudokinase)
- SLC34A3 (solute carrier family 34 member 3)
- CLDN16 (claudin 16)
- ADNP (activity dependent neuroprotector homeobox)
- MPV17 (mitochondrial inner membrane protein MPV17)
- CLDN19 (claudin 19)
- RNASEH2A (ribonuclease H2 subunit A)
- CLCN5 (Cl-/H+ antiporter 5)
- SLC34A1 (solute carrier family 34 member 1)
- JAM3 (junctional adhesion molecule 3)
- CYP24A1 (cytochrome P450 family 24 subfamily A member 1)
- PIK3R1 (phosphoinositide-3-kinase regulatory subunit 1)
- CACNA1D (calcium voltage-gated channel subunit alpha1 D)
- OCRL (OCRL inositol polyphosphate-5-phosphatase)
- USP18 (ubiquitin specific peptidase 18)
- MIR155 (microRNA 155)
- AGT (angiotensinogen)
- SNORD118 (small nucleolar RNA, C/D box 118)
- PTH (parathyroid hormone)
- SPINK1 (serine peptidase inhibitor Kazal type 1)
- TREX1 (three prime repair exonuclease 1)
- ATP1A3 (ATPase Na+/K+ transporting subunit alpha 3)
- SLC34A2 (solute carrier family 34 member 2)
- SAMHD1 (SAM and HD domain containing deoxynucleoside triphosphate triphosphohydrolase 1)
- KMT2A (lysine methyltransferase 2A)
- POLR3B (RNA polymerase III subunit B)
- SMAD6 (SMAD family member 6)
- GPX3 (glutathione peroxidase 3)
- MTHFR (methylenetetrahydrofolate reductase)
- RNASEH2B (ribonuclease H2 subunit B)
- MYORG (myogenesis regulating glycosidase)
- AGXT (alanine--glyoxylate aminotransferase)
- KCNQ4 (potassium voltage-gated channel subfamily Q member 4)
- LOC126860794
- KLHL7 (kelch like family member 7)
- DUOX2 (dual oxidase 2)
- ISG15 (ISG15 ubiquitin like modifier)
- FAM20C (FAM20C golgi associated secretory pathway kinase)
- SOD2 (superoxide dismutase 2)
- IFIH1 (interferon induced with helicase C domain 1)
- NEUROG3 (neurogenin 3)
- ABCC6 (ATP binding cassette subfamily C member 6)
- SPOP (speckle type BTB/POZ protein)
- SLC29A1 (solute carrier family 29 member 1 (Augustine blood group))
- DLL1 (delta like canonical Notch ligand 1)
- INSR (insulin receptor)
- PPFIBP1 (PPFIB scaffold protein 1)
- AKT1 (AKT serine/threonine kinase 1)
- PTGS2 (prostaglandin-endoperoxide synthase 2)
- RUNX2 (RUNX family transcription factor 2)
- CD40 (CD40 molecule)
- TAGLN (transgelin)
- ATP6V0A4 (ATPase H+ transporting V0 subunit a4)
- ENPP1 (ectonucleotide pyrophosphatase/phosphodiesterase 1)
- SLC4A1 (solute carrier family 4 member 1 (Diego blood group))
- GSN (gelsolin)
- RRP12 (ribosomal RNA processing 12 homolog)
- VKORC1 (vitamin K epoxide reductase complex subunit 1)
- ACTA2 (actin alpha 2, smooth muscle)
- MIR133B (microRNA 133b)
- NT5E (5'-nucleotidase ecto)
- MEIS2 (Meis homeobox 2)
- DLL4 (delta like canonical Notch ligand 4)
- PHACTR1 (phosphatase and actin regulator 1)
- HSPD1 (heat shock protein family D (Hsp60) member 1)
- NEXMIF (neurite extension and migration factor)
- PTPN1 (protein tyrosine phosphatase non-receptor type 1)
- SAMD9 (sterile alpha motif domain containing 9)
- AGER (advanced glycosylation end-product specific receptor)
- IL6 (interleukin 6)
- PIGA (phosphatidylinositol glycan anchor biosynthesis class A)
- LBR (lamin B receptor)
- IGF1R (insulin like growth factor 1 receptor)
- FARSA (phenylalanyl-tRNA synthetase subunit alpha)
- DOK7 (docking protein 7)
- CSRP3 (cysteine and glycine rich protein 3)
- ATRIP (ATR interacting protein)
- TBCE (tubulin folding cofactor E)
- TBX20 (T-box transcription factor 20)
- RIGI (RNA sensor RIG-I)
- NAA60 (N-alpha-acetyltransferase 60, NatF catalytic subunit)
- HOGA1 (4-hydroxy-2-oxoglutarate aldolase 1)
- BRD4 (bromodomain containing 4)
- SLC26A1 (solute carrier family 26 member 1)
- RNU7-1 (RNA, U7 small nuclear 1)
- SLC3A1 (solute carrier family 3 member 1)
- CMPK2 (cytidine/uridine monophosphate kinase 2)
- FARSB (phenylalanyl-tRNA synthetase subunit beta)
- TNFRSF11B (TNF receptor superfamily member 11b)
- ZBTB20 (zinc finger and BTB domain containing 20)
- PLA2G7 (phospholipase A2 group VII)
- AMMECR1 (AMMECR nuclear protein 1)
- TRMU (tRNA mitochondrial 2-thiouridylase)
- GATA3 (GATA binding protein 3)
- SLC20A1 (solute carrier family 20 member 1)
- GRP (gastrin releasing peptide)
- LOC117038795
- LSM11 (LSM11, U7 small nuclear RNA associated)
- OCLN (occludin)
- STAT2 (signal transducer and activator of transcription 2)
- CENPC (centromere protein C)
- PHEX (phosphate regulating endopeptidase X-linked)
- TRAPPC12 (trafficking protein particle complex subunit 12)
- CD40LG (CD40 ligand)
- SOD1 (superoxide dismutase 1)
- POT1 (protection of telomeres 1)
- SMARCA4 (SWI/SNF related BAF chromatin remodeling complex subunit ATPase 4)
- POLG2 (DNA polymerase gamma 2, accessory subunit)
- STN1 (STN1 subunit of CST complex)
- SALL1 (spalt like transcription factor 1)
- ATP5F1D (ATP synthase F1 subunit delta)
- RNASEH2C (ribonuclease H2 subunit C)
- NSD2 (nuclear receptor binding SET domain protein 2)
- ADAR (adenosine deaminase RNA specific)
- PKD1 (polycystin 1, transient receptor potential channel interacting)
- WDR45 (WD repeat domain 45)
